Organism: Homo sapiens
Source: Enrichr library Rummagene kinases
Set type: gene sets mined from supplementary tables of open-access papers
Resource: https://rummagene.com/

Genes (39):
WHR1, MST1, PLCG2, PPP2R2A, SERPINB13, SPOP, RB1, SUZ12, RPL22, OMA1, MLH1, RAB35, SMO, PRKACA, YAP1, RAD54L, PIK3R1, TXNDC8, RPS2, TGFBR1, PCBP1, PGR, VEZF1, MYCLP1, PDGFRA,
TERT, NPM1, SOX17, NFE2L3, TPX2, MAPK8IP1, WRN, MED12, SDHC, XRCC3, MYCL, SLC26A3, MST1L, RET

Gene list: PMC10328386-DataSheet 1.pdf-1-MAP2K1 MAP2K1
Study: PMC10328386
